Organism: Homo sapiens
Source: Enrichr library Rare Diseases AutoRIF Gene Lists
Set type: genes associated with a disease
Resource: https://amp.pharm.mssm.edu/geneshot/

Genes (107):
ABCG2, ABO, ADM, AKT1, ALK, ANG, APC, ATM, AURKA, AURKB, BAD, BAX, BCL2, BCL2L1, BCR, BIRC5, BRAF, CASP3, CASP8, CCNB1, CCND1, CD274, CD34, CD4, CD44,
CD5, CD68, CDH1, CDK1, CDK2, CDK4, CDKN1A, CDKN1B, CDKN2A, CEACAM5, CTNNB1, CXCR4, DICER1, E2F1, EGF, EGFR, EIF1AX, EML4, EPCAM, ERBB2, FAS, FGF2, FOS, FOXE1, GAL,
GAN, HGF, HIF1A, HMGA1, HRAS, ICAM1, KIT, KRAS, LGALS3, MDM2, MEN1, MKI67, MMP2, MTOR, MYC, NKX2-1, NMS, NODAL, NOTCH1, NRAS, NTRK1, PAX8, PCNA, PDC, PDGFRB,
PI3, PIK3CA, PLK1, POLE, POLI, PPARG, PROM1, PTEN, PTGS2, RAC1, RASAL1, REN, RET, RHO, RHOA, S100A4, SHH, SOX2, SRC, STAT3, STRN, TERT, TG, TGFB1, TNF,
TP53, TPO, TSHR, TTF1, TTF2, VEGFA, XIAP

Gene set: Thyroid cancer anaplastic
